# PMC7005066 F1

Organism: Homo sapiens
Source: Enrichr library PFOCR Pathways 2023
Set type: genes read from a pathway figure of a published paper
Resource: https://pfocr.wikipathways.org/

Genes (10):
- NR1I3 (nuclear receptor subfamily 1 group I member 3)
- ATF6 (activating transcription factor 6)
- CA1 (carbonic anhydrase 1)
- FADD (Fas associated via death domain)
- XBP1 (X-box binding protein 1)
- ATF4 (activating transcription factor 4)
- MAK (male germ cell associated kinase)
- TLR2 (toll like receptor 2)
- EIF2A (eukaryotic translation initiation factor 2A)
- CXCR1 (C-X-C motif chemokine receptor 1)

Study: PMC7005066
